Organism: Gallus gallus
Source: miEAA, GO Annotations indirect mature

microRNAs (2):
- gga-let-7a-5p
- gga-let-7b

microRNA set: RNA 3'-end processing (GO:0031123)
